Organism: Homo sapiens
Source: ChEA3 tissue library, brain
Content: genes co-expressed with the factor in samples of this tissue

Co-expressed genes (300):
GPRASP3P1, TCP10L3, RP11-456P18.2, RP11-622J9.1, PABPC1P7, SLC46A2, KCTD9P3, PABPC1P8, PABPC1P12, RP11-93K22.1, CH17-39B16.5, CTC-563A5.4, KRTAP5-11, HNRNPDL, RP5-966M1.7, RP11-3B12.4, ACAP2, RP3-399J4.1, TVP23BP1, COQ6, CTD-2666L21.3, SRRM1, RNF103, GIMAP8, HMGN1P4,
PTP4A2P2, KCNH8, CYP2A6, SETP5, OTUD1, PALD1, OR5M12P, KCTD9, ADAM20P3, MTND2P21, RP5-827A12.2, CTD-2014N11.1, NHLH2, FCF1P1, MDP1, WDR26, PSMD7P1, FAAHP1, AFG3L1P, SKAP1, ZNF573, RP11-82H13.2, LRRC20, POLR1H, PCCB,
GUSBP4, TSHZ3, GPR85, ASAP2, MAK, ZMYND8, RP5-1107A17.2, NUDT10, RFX4, WIZ, MUC22, ANKRD20A9P, PLIN4, UGT2A1, ERCC6L, OR4A47, RP11-62E14.2, SERPINE3, LAG3, CACNB3, UTP23, FAR1P1, BBS5, LBX2, SPHK2,
NXF2, DIPK1C, ZNF683, ICAM2, LA16C-306E5.2, SMC3, SRRM1P3, ZNF747, CSPG4P5, FBXO6, RIPOR2, CTC-329H14.1, FRMPD2, RP11-52B19.1, SNRPD2P1, OR1K1, ZNF169, ROPN1, LTA, TBX1, TMEM51, GTF2H2C, NEK7, RP11-474L23.3, TSFM,
RP11-402P6.15, CHKB, SPINK5, NECTIN1, GAPDHP58, RP11-325E14.5, ATP5MGL, AC019097.7, MTCO1P42, RP11-380G5.3, FAM91A3P, RPGR, H2AZ1, CPSF4L, RP13-210D15.9, GPR18, ARL4D, HMGB1P8, SUZ12P1, CTD-2623H2.7, MYH7, ZSCAN5A, TPBGL, FABP4, LHX9,
CLEC1B, LAMTOR3P2, POU2AF1, ARL5A, RP11-724O16.1, RHOXF2, SLC30A8, FCF1P2, IGLVIVOR22-2, RP11-208P4.1, RP11-1348G14.6, RP11-578O24.2, CD4, RP4-803A2.2, KDM5B, CD200, CBLL2, NRBP2, AF111168.1, AP000347.4, GALNTL5, TRMT5, ISCU, INSL6, PRELID1P2,
TAF3, NHLRC4, FABP5P2, SLFN13, SMG1P7, CHD9, XBP1, MB21D2, SDR42E2, ANKRD20A11P, SPRING1, HK2, CTNNA1P1, D2HGDH, ZNF565, PARP4P3, TMEM156, RPL23AP53, MRPS21P7, RP1-272E8.1, JAKMIP2, HK3, USP9YP4, SMDT1, SYT8,
CD40LG, SUMF1, KRT4, METTL22, OSTN, RP11-141C7.5, DOCK8-AS1, HDGFL1, KRT13, XIRP2, CD300E, QARS, FHAD1, CHST8, EOMES, WDR19, MOCS1, SCN7A, GARIN2, TXNDC12, MAGEF1, AL022397.1, OR4V1P, GOLGA6L22, SPDYE10,
POMGNT2, CXXC1P1, HIGD1AP6, AP000445.1, MS4A4E, ASB9, ANKRD20A8P, DMRTA2, MUC21, STAM, ZNF532, PHGR1, MTND2P12, CT83, RBMXP2, PCLAF, RP11-609L3.1, SSBP4, CCL15-CCL14, MBOAT7, KLF2P4, AL356585.1, AL356585.2, RP11-265D19.6, HMGN1P10,
RP11-403I13.4, ZBTB45P2, KIAA2012, UNGP1, PRR13P3, RP11-69H7.2, ABHD17AP4, RP11-494O16.3, GTF2IP13, PRKD2, RNF186, SRD5A1P1, FYTTD1, UROD, UBE2Q1, DCST1, RP11-108O10.8, MTND5P40, SPSB2, HMGN2P8, GPR135, SMARCD3, FBXO47, GTF3AP1, SKIL,
YPEL5, RP11-343C2.9, TNS4, HMGB3P14, KMT2E, GSTA2, DVL3, RP11-369J21.13, RP3-465N24.5, CEACAM22P, PSMD10, TP53TG3, BNIP3P31, MORF4L2, ZSCAN18, RP5-944M2.4, GJB4, OR10G3, CLGN, RP11-351O2.2, AMZ2, TSSK1B, UGT2B17, RP11-332E19.1, TRIM60,
UGT2A3, MTND4LP1, RP11-506K19.1, SAA2-SAA4, FAM25A, OR3A3, RP11-192I24.1, DDIT3, RPL31P63, RP11-690I21.3, LGALS9DP, DUXAP8, RP11-206F17.2, RP11-788A1.1, RP11-508N22.9, RP11-215A19.2, TMEM178A, TRIM31, C3orf85, OR7E87P, RP11-512G4.1, OR5M11, TP53TG3D, TRIM64C, CTD-2547E10.6

Transcription factor: ZNF174 (zinc finger protein 174)
